Organism: Danio rerio
Source: Gene Ontology annotations
Aspect: biological process
Evidence codes: IGI genetic interaction; IMP mutant phenotype

Genes annotated directly (4):
- adss1 (adenylosuccinate synthase 1): acts upstream of or within, IMP PMID:27434589
- flnca (filamin C, gamma a (actin binding protein 280)): acts upstream of or within, IGI with ZFIN:ZDB-MRPHLNO-121018-1, ZFIN:ZDB-MRPHLNO-121018-2 PMID:22706277; IMP PMID:22706277
- mtm1 (myotubularin 1): acts upstream of or within, IGI with ZFIN:ZDB-MRPHLNO-100325-3, ZFIN:ZDB-MRPHLNO-100613-1 PMID:20400459
- mtmr14 (myotubularin related protein 14): acts upstream of or within, IGI with ZFIN:ZDB-MRPHLNO-100325-3, ZFIN:ZDB-MRPHLNO-100613-1 PMID:20400459

GO term: muscle cell cellular homeostasis
The cellular homeostatic process that preserves a muscle cell in a stable functional or structural state.
Identifier: GO:0046716
Parent terms: is a cellular homeostasis
